# MP_ABNORMAL_INTESTINE_PLACEMENT

Organism: Mus musculus
Source: MSigDB 2026.2.Mm, Mammalian Phenotype Ontology

different location or arrangement of the digestive tube passing from the stomach to the anus

Members (17):
- Npat (nuclear protein in the AT region)
- H13 (histocompatibility 13)
- B9d2 (B9 protein domain 2)
- Clmp (CXADR-like membrane protein)
- Actn4 (actinin alpha 4)
- Pdx1 (pancreatic and duodenal homeobox 1)
- Adcy9 (adenylate cyclase 9)
- Rpgrip1l (Rpgrip1-like)
- Lefty2 (left-right determination factor 2)
- Xpnpep1 (X-prolyl aminopeptidase (aminopeptidase P) 1, soluble)
- Tent5c (terminal nucleotidyltransferase 5C)
- Col4a2 (collagen, type IV, alpha 2)
- Psph (phosphoserine phosphatase)
- Morc2a (microrchidia 2A)
- Chtop (chromatin target of PRMT1)
- Tcf7l2 (transcription factor 7 like 2, T cell specific, HMG box)
- Fut8 (fucosyltransferase 8)

Exact source: MP:0014023
